Set: ACF complex
Species: Homo sapiens
Database: Enrichr library Jensen COMPARTMENTS
Set type: proteins located in a subcellular compartment
Resource: http://compartments.jensenlab.org/

Genes (33):
CYP27A1, CDA, FCGR1A, PIGT, PVR, CD2AP, ACD, WAC, MIER1, A1CF, ADAM10, APOB, H2AC20, RCBTB1, BAZ1A, SPINK1, H2BC21, APOBEC1, SCN2A, LGALS4, SMARCA5, HMGN2, CBS, NPFF, TXNL4B,
SERPINF2, F3, STX2, H2AC18, SMARCA1, CCL1, ADCY3, SMARCA2
